alpha-1B adrenergic receptor binding (GO:0031692)
Mus musculus, miEAA, GO Annotations indirect mature

microRNAs (2):
mmu-miR-297a-5p, mmu-miR-7b-5p
